# regulation of protein metabolic process

Organism: Rattus norvegicus
Source: Gene Ontology annotations
Aspect: biological process
Further genes annotated only to more specific terms: 1287
Evidence codes: IDA direct assay; IEA electronic annotation; IMP mutant phenotype; ISO sequence orthology

Any process that modulates the frequency, rate or extent of the chemical reactions and pathways involving a protein.

Genes annotated directly (8):
- Apoe (apolipoprotein E): involved in, ISO
- Cul4a (cullin 4A): acts upstream of or within, ISO | involved in, IEA
- Ldlr (low density lipoprotein receptor): involved in, ISO
- Pdcd4 (programmed cell death 4): involved in, IMP PMID:21406616
- Pm20d2 (peptidase M20 domain containing 2): acts upstream of or within, ISO | involved in, IEA
- Senp2 (SUMO specific peptidase 2): involved in, IDA PMID:10944533
- Snx3 (sorting nexin 3): acts upstream of or within, ISO | involved in, IEA
- Vps35 (VPS35 retromer complex component): involved in, ISO

Genes annotated directly: acts upstream of or within, ISO (8):
Ssh1, Ghrhr, Hpx, Gba1, Cndp1, Igf1, Trim71, Wnt10b

Genes annotated directly: involved in, IEA (14):
Dnajc1, Tarbp2, Ppp1r15a, Bak1, Cdk5rap1, Ppp1r15b, Snx12, Aplp2, Plxnb2, App, Bank1, Pink1, Pml, Trib1

Identifier: GO:0051246
Synonyms: regulation of protein metabolism
Parent terms: is a regulation of macromolecule metabolic process; is a regulation of primary metabolic process
Regulates: regulates protein metabolic process
Child terms with annotated genes: regulation of translation (440); regulation of proteolysis (164); regulation of protein modification process (322); regulation of granulocyte macrophage colony-stimulating factor production (15); regulation of hepatocyte growth factor production (2); regulation of lymphotoxin A production (1); regulation of protein catabolic process (430); regulation of hemoglobin biosynthetic process (8); regulation of lipoprotein metabolic process (10); positive regulation of protein metabolic process (635); negative regulation of protein metabolic process (581); regulation of angiotensin metabolic process (3); regulation of amyloid precursor protein catabolic process (66); regulation of glycoprotein metabolic process (56); regulation of protein maturation (72); regulation of amyloid fibril formation (16)
